microRNA set: GDP biosynthetic process (GO:0046711)
Species: Mus musculus
Database: miEAA, GO Annotations indirect mature

microRNAs (2):
mmu-miR-190a-5p, mmu-miR-9-5p
